GO term: L-valine catabolic process
Species: Homo sapiens
Database: Gene Ontology annotations
Description: The chemical reactions and pathways resulting in the breakdown of L-valine.
Identifier: GO:0006574
Synonyms: valine breakdown; valine catabolism; valine degradation
Parent terms: is a branched-chain amino acid catabolic process; is a proteinogenic amino acid catabolic process
Aspect: biological process
Evidence codes: IBA biological aspect of ancestor; IDA direct assay; IEA electronic annotation; IMP mutant phenotype

Genes annotated directly (6):
- HIBCH (3-hydroxyisobutyryl-CoA hydrolase): involved in, IMP PMID:40056416; IBA; IEA
- HIBADH (3-hydroxyisobutyrate dehydrogenase): involved in, IDA PMID:16466957; IBA; IEA
- BCAT2 (branched chain amino acid transaminase 2): involved in, IBA; IEA
- ECHS1 (enoyl-CoA hydratase, short chain 1): involved in, IMP PMID:40056416; IEA
- ALDH6A1 (aldehyde dehydrogenase 6 family member A1): involved in, IMP (occurs in skin fibroblast) PMID:23835272; IBA; IEA
- BCAT1 (branched chain amino acid transaminase 1): involved in, IBA; IEA

Genes annotated directly: involved in, IEA (4):
ACAD8, BCKDHB, BCKDK, DBT
